Gene list: MP_ABNORMAL_RETINOL_METABOLISM
Species: Mus musculus
Database: MSigDB 2026.2.Mm, Mammalian Phenotype Ontology
Description: altered ability to metabolize retinol, which plays an essential role in metabolic functioning of the retina, and growth of and differentiation
Exact source: MP:0005444

Members (5):
- Dhrs3 (dehydrogenase/reductase 3)
- Rbp1 (retinol binding protein 1, cellular)
- Adh7 (alcohol dehydrogenase 7 (class IV), mu or sigma polypeptide)
- Ttr (transthyretin)
- Adh1 (alcohol dehydrogenase 1 (class I))
